Organism: Homo sapiens
Source: Harmonizome dataset JASPAR Predicted Transcription Factor Targets
Set type: transcription factor
Association: target gene-transcription factor associations predicted using known transcription factor binding site motifs
Measurement: association by computational motif search

Genes (700):
PTGR3, DMXL1, PDIA3, FRMD8, NDUFB5, TRAT1, SGSM2, CHSY3, DDX39A, DENND1A, MMP21, CASP2, DNAAF10, ZNF208, BET1, PEX26, EVI2B, MTNAP1, TMEM184B, OVGP1, CCDC42, LSM2, TNFAIP1, MRPL10, SPHK1,
PCDHA11, TEX44, BAG5, NOXRED1, KLHL35, SLC35D2, MIR374C, MIRLET7G, VMP1, EDNRB, OR5K3, NPY4R, SNTA1, MEIG1, ENTPD3, OR5AU1, CEL, C8orf48, CABLES1, PROSER2, ANKRD13D, TTN, CBR4, CLEC4A, OR4C6,
MID2, KRTAP4-2, ORC2, PPP2R5C, OR2B2, WTIP, SAMD10, PTTG1IP, LTBR, SYT13, XDH, CACNA2D2, CACNG6, CHRNA10, CALY, SEM1, SLCO2B1, MIR365B, MAN2A1, PHIP, STARD13, MCOLN2, TP63, RIF1, PRRX2,
IRS1, AADAC, KIF9, SLC34A2, PFKL, D2HGDH, TRAF7, OR6B1, WDR41, ACSL4, TEKTL1, KDM4C, YIPF5, UCHL5, UGT3A2, SLFN13, H1-5, ORC3, APEX1, SAP30BP, POPDC2, POLA1, ILKAP, TIGD5, DGKK,
RUNX1T1, SLC25A18, POPDC1, HDHD5, KMT5C, MIR574, DNASE1L2, C19orf25, GHR, SPTLC1, RAB11A, GRPR, OR4C11, CYP3A5, HMGN1, FYCO1, CCT2, MSI2, FRZB, CDH12, SH3KBP1, FNDC11, GPR174, ADAM12, MIR380,
CIMAP2, CCDC85C, RAB23, SDHAF1, ITIH3, CR1L, VOPP1, DSTN, VCPKMT, CLCN4, LYRM4, ATP6V1D, DCAF17, OR1D2, TIMM13, DDX20, MGRN1, MAST3, ITGB6, ASAH2, AKAP13, TFCP2, SMAD4, MIR653, AAAS,
FETUB, INPP4A, PDGFRA, CCDC157, BTG3, DKK4, VRK1, RAB40B, NR1H4, MIR670, CPA6, CGREF1, PRSS21, ATOH7, SMARCA5, ATP6V0A2, HAVCR1, SUMF2, PPM1G, VMO1, SON, PCDHGA1, RPS6KC1, MIR33A, ALYREF,
CSN1S2BP, OR10G3, KCNJ11, NBEAL1, CSNK1G1, TAAR3P, ROBO2, C20orf141, LOC101928761, FOSL2, POU1F1, RNF220, IL2RB, CDH4, IL36G, TRO, PAXBP1, TDRD1, CTNNA2, ACOT9, TAS2R7, ECH1, SLC1A1, LCE1E, SDC2,
CHRNB1, LRRFIP2, PHYKPL, ZNF566, MEF2B, EMC6, CDHR5, VCAM1, MIR488, PIK3CG, OR2D2, GABRA5, MIR429, MXD3, IFNA1, CYLC2, ZNF2, GALNT13, PUM2, FGFRL1, EREG, AIMP1, RBM4B, ICA1, COL4A5,
GPR19, DLGAP4, HENMT1, UTRN, SNORD45C, INHBB, METTL8, MIRLET7I, PANK2, TF, OR10J1, MIR30B, NXT1, NKX2-1, ATP6AP1L, NR2F2, CTXN2, HMOX2, ID4, NLRP12, LCT, OTUD6A, EPHB6, ZFP42, ANKRD24,
IL6R, LDHAL6B, DAP3, CCL28, DMD, NEDD8, SIK2, HNRNPF, CHP1, EFCAB10, CYBC1, IMPG1, FRRS1, IRF7, MMP25, ARHGAP24, ZNF669, CDH20, VAMP7, RPSA, POLR3K, PLCZ1, DCUN1D4, RPS4Y2, EFCAB5,
ZBTB20, ARL5A, SBK2, HECW2, PHOSPHO2, PRSS3, CCDC172, PDILT, ABCG4, GORAB, KLHL4, MORC2, SOX4, SLC25A31, WDFY4, MFN1, HOXC4, ACAP2, ZNF282, VPS33B, BEND3, FABP4, DKC1, SCML2, BAALC,
KCNH7, NUS1, GPR180, GSTT2, PVR, CRNN, GORASP2, RFX6, PEX5, KCTD15, TFEB, MECP2, PIGW, ODF2, CA3, LYPD1, DTHD1, COL6A6, CXCR5, FANCG, KLK8, SAMD3, LPAR1, BGN, IRS2,
BAG3, OR5T3, SATB1, SELENOP, SPRR1B, TACR3, HTT, SPAG9, CD5L, EHMT2, DCSTAMP, MIER1, PPIL3, H2AC4, MIX23, TRAF6, CORO1B, OTUD5, MOCOS, PRDM10, CINP, ELMOD1, PARM1, SYTL2, ZNF276,
GOLGA7, KHDRBS2, OOSP1, PARP12, ELF5, TRPV4, MLANA, MRGPRX1, RAPGEF4, TEP1, CLEC6A, C1orf54, TBX21, DCAF4, TRIM68, CHRNE, HLA-A, MALSU1, DPH2, PDLIM3, NIPAL3, PSMA2, ZNF106, HIF1AN, MST1R,
TMA16, ODAM, CRYGA, CCDC78, CDK2AP1, GRIA1, SYNE1, FKBP9, FGFBP3, SEC14L5, HSD17B7, GFPT1, SNORD38A, IFT80, DAGLA, OR51I2, PRMT6, LATS2, RHOD, SCO1, ZIC1, DEPDC7, SCN3B, PRORP, SLC16A5,
TBC1D2B, ADIG, MRPS2, ITGAL, MIR29C, MS4A5, TTYH1, GDI1, FRMD4A, NUAK1, OLIG1, PPP2CA, ATM, KRT76, INHBC, ATPAF2, RBM39, CCDC127, SERTM1, PLAC8, CD109, INO80D, RTP2, MDC1, KCNQ5,
KIFC1, GSTM2, MRPL35, GUCY1A1, DCP1B, SULT2A1, CERT1, PPP4R2, MAIP1, TM2D3, BPIFB2, AMBP, MEF2C, TTC9B, ATP5F1C, RFX3, DBR1, PRSS41, DDT, C1orf226, SETD4, MMP13, THBS3, AMACR, GPR179,
GRXCR2, SYBU, AFF2, RICTOR, MMP12, KCNJ5, F13B, MIR127, RAD51AP2, SNRPB, UBE2I, EIF3B, CXCL2, HPCAL4, ZBTB24, RBM12B, HSF1, PEPD, DYNC2H1, POLB, FFAR2, RIMBP3, ANKRD33, CYTH3, IL36A,
MIR224, CDHR4, TMEM170B, CRABP1, LEFTY1, H2BC21, LCE1F, ELAPOR2, GOLGA1, NAGK, INPP5K, DNAH9, PIWIL2, MYH11, SUSD4, TEDC2, SHROOM3, TK1, BACH2, PIGZ, SPSB2, FIRRM, SSC4D, ADGRL4, OR6C2,
MRPS27, TIGD4, MRPL9, SPRR2G, ARRDC3, OR4D11, BRCA2, IRAK1BP1, BTBD17, OR7G3, UGT2B17, ROCK1, SNX22, OR8D1, GUCY1B2, OBSL1, ZSWIM4, SLC9A3, FRMD6, MSMB, CETN1, KNOP1, C17orf67, RBKS, CTPS2,
H2AJ, ZYX, ITGA9, CA2, STX17, RBPJL, TSPAN7, CETN2, HOOK2, RAB5A, RABGAP1L, NLRP6, ATG16L2, DCDC2C, CNKSR2, ZFAND5, PAPPA, USP26, TENM1, GNAL, YPEL2, ZIK1, MCM8, MAP3K20, LRCH2,
HAND1, MIR511, MIR15B, WASL, PHACTR2, ANKRD10, FAM241A, HELZ, HEXA, MAP3K2, EEF1AKMT1, RABGGTB, RBM42, JPX, PM20D1, SNORD89, KCNIP4, AGTR1, SYT15, OR5C1, STARD10, CLCA4, ERCC6L, ANKAR, MRPL44,
FAM209B, TCEAL6, SEC31B, FGD3, FANCB, ZBTB45, NMNAT1, OR11G2, MIR331, NSDHL, CNN1, PAIP1, GOPC, LRTOMT, BRD7, CLEC1A, TMED8, CEACAM18, SLC1A3, TPM2, TAF1C, CDKN2B, GNL3L, SH2D4A, KLK13,
ASB3, LTBP2, PATE2, PTH, RNF150, IFNA4, DNAH6, IL11RA, ATP1A4, METTL13, PKLR, EGLN1, TRAM1L1, VASH1, NXPE4, RNGTT, PRR23A, POT1, C1orf50, SETD3, MUL1, MELK, NTPCR, DPH6, COL6A2,
VIPR2, HSPB6, TALDO1, FAM107B, TFPI, WDR12, KRT1, PRSS35, KLRK1, THRB, FAAH, FBXO32, LMO4, RAP2A, ITGAE, PHLDB1, MED31, JADE1, S100A6, SULT1C2, RNASEH2B, HEYL, ACE2, RBL2, TRPC4,
IRF1, PAPSS2, DUSP29, URGCP, MAGEE2, MID1IP1, GPM6A, MSL3, HOPX, ENO2, OR9Q1, TMEM247, NEU2, KLK12, PSMC3IP, CLMB, CD6, PKNOX2, RSPH3, CLXN, UBOX5, PDE7A, SVEP1, PCNT, CARNMT1,
DOCK9, MTDH, FANCA, NCOA6, EIF4E3, PTPN5, ARL16, USP22, GARIN4, CNDP1, GRM5, TP53INP2, SLC9B1, RYK, SPATS2L, TMED2, GUCA1B, MITF, MIR9-3, PRG4, CENPM, HEXD, DENND4A, CRISP1, CUX1

Gene set: PDX1
pancreatic and duodenal homeobox 1. The protein encoded by this gene is a transcriptional activator of several genes, including insulin, somatostatin, glucokinase, islet amyloid polypeptide, and glucose transporter type 2. The encoded nuclear protein is involved in the early development of the pancreas and plays a major role in glucose-dependent regulation of insulin gene expression. Defects in this gene are a cause of pancreatic agenesis, which can lead to early-onset insulin-dependent diabetes mellitus (NIDDM), as well as maturity onset diabetes of the young type 4 (MODY4). [provided by RefSeq, Jul 2008] (NCBI Entrez Gene Database, 3651)
Link: http://www.ncbi.nlm.nih.gov/gene/3651
